Organism: Homo sapiens
Source: Enrichr library Rare Diseases GeneRIF ARCHS4 Predictions
Set type: genes associated with a disease
Resource: https://www.ncbi.nlm.nih.gov/gene/about-generif

Genes (200):
ABL1, ACO1, ACTN1, ADAM33, ADAM9, ADAMTS2, ADGRA2, ANGPTL2, ANXA5, AP2M1, B3GNT9, BMP1, C1R, CALR, CALU, CAPNS1, CAV1, CAVIN1, CCDC80, CD151, CD248, CD63, CD81, CEMIP, CHPF,
CHPF2, CKAP4, CLIC4, CLMP, COL12A1, COL16A1, COL1A1, COL1A2, COL5A1, COL5A2, COL6A1, COL6A2, COL6A3, COPG1, COPZ2, CREB3L1, CRIM1, CRTAP, CTHRC1, CYB5R3, CYBRD1, DAB2, DDR2, EFEMP2, EHD2,
EMILIN1, ENG, EPAS1, EVA1B, EVC, EXT1, EXT2, FAM114A1, FAM20C, FBLN1, FBLN2, FBLN5, FBN1, FKBP10, FKBP9, FLNA, FN1, FRMD6, FSTL1, GALNT2, GANAB, GAS6, GNG12, GREM1, HDLBP,
HEG1, HTRA1, IGFBP4, IGFBP6, ISLR, ITGA11, ITGB1, ITGB5, ITGBL1, JCAD, KANK2, KDELR2, KDELR3, KIRREL1, LAMA4, LAMB1, LAMB2, LAMC1, LAMP1, LASP1, LAYN, LGALS1, LMNA, LOX, LOXL1,
LOXL2, LRP1, LRP10, LTBP2, MARVELD1, MFAP4, MFGE8, MGAT1, MMP14, MMP2, MRC2, MRGPRF, MXRA8, MYH9, MYL9, MYO1C, MYOF, NAGLU, NBL1, NDST1, NIBAN2, NID1, NID2, NT5E, NUCB1,
P3H3, P4HB, PAMR1, PARVA, PCDHGA12, PCOLCE, PDCD1LG2, PDGFRB, PDLIM7, PLIN3, PLOD1, PLOD3, PLXND1, PODN, POFUT2, PRRX2, PTK7, PXDC1, PXDN, QSOX1, RAB11FIP5, RCN3, RECK, RHOC, RNH1,
RRAS, RRBP1, SCARF2, SDF4, SEC61A1, SERPINH1, SH3PXD2A, SHC1, SLC12A4, SLC38A10, SLC39A13, SLC39A7, SLIT3, SMPD1, SNX33, SOD3, SPARC, SRPX, SSC5D, STC2, SURF4, SYDE1, TAGLN, TAX1BP3, TFE3,
TGFB1I1, TGFBI, THBS1, THY1, TIMP2, TLN1, TMED9, TMEM119, TMEM214, TNS3, TPD52L2, TPM4, TRAM2, TSPAN4, TUBB6, TWIST2, TWSG1, UBTD1, VASN, VAT1, VCL, VEGFC, WDR1, WNT5B, ZYX

Gene set: Cutis laxa
